Cell type: Trichocytes
Species: Mus musculus
Database: PanglaoDB
Organ: Skin
Germ layer: Mesoderm

Canonical markers (5):
Dsg2, Dsg4, Hoxc13, Krt81, Krt86
